Organism: Homo sapiens
Source: Enrichr library lncHUB lncRNA Co-Expression
Set type: genes whose expression correlates most with the named gene across public RNA-seq samples
Resource: https://amp.pharm.mssm.edu/lnchub/

Genes (100):
ACTL6B, AMER3, AP3B2, APLP1, BEX1, BTBD8, C1QL2, CACNA2D1, CAMK2N2, CCDC184, CDK5R2, CELF3, CHRNB2, CHST7, CLSTN3, COX4I2, CPLX2, CTIF, CTXN2, DBH, DDC, DISP2, DLK1, DUSP26, ECEL1,
FAIM2, FAM131C, FBLL1, FGF12, FIMP1, GABRD, GALNT16, GNAS, INA, IQSEC3, KCNG4, KCNH7, MARCHF11, MARCHF4, MAST1, MMD, NEUROD4, NLRP1, NPPC, NRSN2, NT5DC2, OAZ2, P4HTM, PAK3, PARD6A,
PCBP3, PCDHA1, PCDHA10, PCDHA11, PCDHA12, PCDHA13, PCDHA2, PCDHA3, PCDHA4, PCDHA5, PCDHA6, PCDHA7, PCDHA8, PCDHA9, PCDHAC1, PCDHAC2, PCSK1N, PDZD8, PGAP4, PLPP7, PTPRN, RAB39A, RBBP8NL, RGS4, RIMS2,
RIPPLY2, RTL1, RUNDC3A, SCAMP5, SEZ6L2, SLC18A1, SLC18A2, SLC29A4, SLC35G2, SLC5A7, SLC7A14, STX1A, SYP, SYT4, SYT5, TLX2, TMEM132C, TMEM145, TMEM198, UCHL1, UCN, UNC13A, VPS33A, WDR17, XKR7

Gene set: FGF12-AS3
